hsa-mir-31
Homo sapiens, miRecords validated targets

Validated targets (23):
- CASR (calcium sensing receptor): PMID 20145132
- CCNJ (cyclin J): PMID 20980827
- CCNJL (cyclin J like): PMID 20980827
- CLASP2 (cytoplasmic linker associated protein 2): PMID 20980827
- ELAVL1 (ELAV like RNA binding protein 1): PMID 20980827
- ENY2 (ENY2 transcription and export complex 2 subunit): PMID 20980827
- FOXP3 (forkhead box P3): PMID 19408243
- FZD3 (frizzled class receptor 3): PMID 19524507
- HERPUD2 (HERPUD family member 2): PMID 20980827
- ITGA5 (integrin subunit alpha 5): PMID 19524507
- LATS2 (large tumor suppressor kinase 2): PMID 20237410
- MMP16 (matrix metallopeptidase 16): PMID 19524507
- MPRIP (myosin phosphatase Rho interacting protein): PMID 19524507
- PABIR1 (PP2A Aalpha (PPP2R1A) and B55A (PPP2R2A) interacting phosphatase regulator 1): PMID 20980827
- PPP2R2A (protein phosphatase 2 regulatory subunit Balpha): PMID 20237410
- RDX (radixin): PMID 19524507
- RHOA (ras homolog family member A): PMID 19524507
- RHOBTB1 (Rho related BTB domain containing 1): PMID 20980827
- SATB2 (SATB homeobox 2): PMID 20980827
- STX12 (syntaxin 12): PMID 20980827
- TACC2 (transforming acidic coiled-coil containing protein 2): PMID 20980827
- VAMP4 (vesicle associated membrane protein 4): PMID 20980827
- YPEL2 (yippee like 2): PMID 20980827
